Disease: nuclear type mitochondrial complex I deficiency 17
Species: Xenopus tropicalis
Database: Alliance of Genome Resources disease annotations
Description: A nuclear type mitochondrial complex I deficiency that has material basis in homozygous or compound heterozygous mutation in the NDUFAF6 gene on chromosome 8q22.1.
Identifier: DOID:0112078
Synonyms: MC1DN17
Parent terms: is a autosomal recessive disease; is a nuclear type mitochondrial complex I deficiency
Evidence codes: IEA electronic annotation

Associated genes (1):
- ndufaf6 (NADH:ubiquinone oxidoreductase complex assembly factor 6): implicated via orthology, IEA based on NDUFAF6 (Hsa), sicily (Dme)
